# TBX15 (T-box transcription factor 15)

Organism: Homo sapiens
Source: ChEA3, GTEx co-expression library
Content: the 300 genes whose expression follows the factor's most closely across GTEx samples

Co-expressed genes (300):
HOXC9 OSBPL11 SMTNL2 TMEM233 SYPL2 FHL3 EYA4 ECPAS PYGM RAPSN PRKAG3 ASB12 CACNG1 UTP11 IP6K3 JPH1 HOXC10 MRLN RYR1 LINC01996 JSRP1 RAD23A KPNA1 MYOZ1 OPTN
ENO3 STAC3 SCN4A EGLN1 PITX3 KCNJ11 NEDD4 BRF2 TRIM72 RASA4B UBR3 TRDN PCNT DCAF6 HOXC-AS1 AIMP2 TNNI2 KLHL40 CKM PRKAR2A MYBPC2 CUL5 FEM1A ITIH6 OGFOD1
MYL1 KLHL41 ANKRD23 SLC29A2 TNNT1 CACNG6 USP13 UBE3A TAF12-DT PLAA KPNA3 USO1 RASA4 MRPS18A PROB1 DUSP13B RPUSD4 PHKA1 OBSCN DDX19A MYL11 LBX1 PGM1 KLHL30 PHKG1
ADSL TMEM38B CHMP1B SIX4 PPP3CC ADSS1 MAPK12 ANKRD39 LINGO4 E2F6 ASB8 UCP3 BIN1 TNNT3 PSMC1 SNORA31B CHRNB1 POPDC3 TMOD4 KPNA4 CUL4A CUTC PHTF2 TRIM52-AS1 HJV
MAFA KCNA7 USP38 ASB2 HECTD1 RNF123 BCL2L13 MYOD1 ATP2A1 MNAT1 TPM3 TMEM201 ART1 CAND2 TNNC2 MYOT CLIP1 CAP2 MYO18B CLTCL1 NAA50 TTN BEST3 PLEKHF1 CASQ1
TMEM11 HEXIM2 KEAP1 CCDC43 TMEM38A SIX1 ZYG11B SNORD116-12 LINC01372 TTC33 BTBD1 TRIM54 SYNC ATP2A1-AS1 ALPK3 CMYA5 ACTA1 RNFT1-DT PPP6C IDI2 DUSP29 CDC37L1 COQ8A POLR3GL ABLIM2
MYO18A RAB12 WWP1 UBAC1 NAA30 MYPN ENDOG PSMD7 CAV3 CDNF TBX1 MYBPC1 TRIM63 PRECSIT PGPEP1L CACNB1 PRKRA RWDD2B RRP15 SH3BGR TNNI1 MIOS CACNA1S PCBD2 NT5C1A
UBFD1 MYLK2 EXOC8 MCPH1 SLC7A6 NFE2L1 PPP1R27 FXR1 P2RX6 CHRNA10 C19orf47 ABRAXAS2 HMGN3-AS1 SAR1B PSMC2 SPTB NODAL UBE2D4 CNOT4 PSMD3 PDCD2L RPL3L RTN2 PITX2 SLC19A2
MKNK2 ASB16 MACROD1 PPTC7 PFKM DDIT4L PDE4D GNPAT PHF20 EIF2B3 C22orf39 CACNA2D1 LINC01563 PRKAB2 SLC8A3 RRN3 FASTKD5 GCFC2 GTPBP8 LRRC47 LINC02308 PSMD11 PPP1R1A NPLOC4 FOXO1
CAPN3 CHAF1B PPM1B TSNAX PSMA7 KANSL2 KLHL38 GLRX RPP25L PAX7 KCMF1 LRRC2 SETD7 PRSS56 ARID5B SIX2 PSMD12 SAMM50 CHCHD3 NEB USP24 EIF3J ZC3HC1 PRKCQ NRIP1
MIR1-1HG QRSL1 MRPL14 RAI1-AS1 RTP2 NIPSNAP2 SLC22A5 POPDC1-AS1 SGCA DNASE1L1 TATDN1 SLN STBD1 USF3 GBE1 RPP14 TADA2B PHYH PFKFB1 DHX36 LIX1L-AS1 ADRM1 MYF5 ASB5 NEU3
AKR1B15 ABRA CTDNEP1 POLR3E USP39 CFAP61 AMPD1 TEAD4 RBM24 VHRT GYS1 NRAP TIMM23B PERM1 MTLN ART3 EPM2A EMC6 COPS3 ILRUN PCGF6 HOXA7 ZNF774 ZNF41 CYB5R1
